# left pulmonary isomerism

Organism: Mus musculus (genes given as human orthologs)
Source: Harmonizome dataset MPO Gene-Phenotype Associations
Set type: phenotype
Association: gene-phenotype associations from phenotyping studies of knockout mice
Measurement: association by various assays depending on phenotype

anomaly in the asymmetry of the lung such that the lobes on both the left and right side have the morphology normally seen on the left side of the body (Mammalian Phenotype Ontology, MP_0003178)

Genes (23):
INVS, IFT25, DNAH11, DAW1, MGRN1, DNAH5, DNAAF3, HHIP, ZIC3, ATMIN, DNAI1, IFT140, TBC1D32, MKS1, PCSK6, RPGRIP1L, DRC1, DAND5, LEFTY1, PKD2, MNS1, CCDC39, CCDC40

Link: http://www.informatics.jax.org/searches/Phat.cgi?id=MP:0003178
